Organism: Arabidopsis thaliana
Source: Gene Ontology annotations
Aspect: biological process
Evidence codes: IEA electronic annotation; IMP mutant phenotype

Genes annotated directly (3):
- SRD2 (snRNA activating complex family protein): involved in, IMP PMID:20965997
- RPK1 (receptor-like protein kinase 1): involved in, IMP PMID:17543866; IEA
- RPK2 (receptor-like protein kinase 2): involved in, IMP PMID:17543866; IEA

GO term: radial axis specification
The establishment, maintenance and elaboration of an axis that initiates at a point and radiates outward from the point.
Identifier: GO:0009945
Parent terms: is a axis specification; part of radial pattern formation
